# dendrite morphogenesis

Organism: Danio rerio
Source: Gene Ontology annotations
Aspect: biological process
Evidence codes: IBA biological aspect of ancestor; IGI genetic interaction; IMP mutant phenotype; ISS sequence or structural similarity

The process in which the anatomical structures of a dendrite are generated and organized.

Genes annotated directly (7):
- abitram (actin binding transcription modulator): involved in, ISS; IBA
- btbd3a (BTB domain containing 3a): involved in, IBA
- btbd3b (BTB domain containing 3b): involved in, IBA
- ctnna2 (catenin alpha 2): involved in, ISS
- prmt8b (protein arginine methyltransferase 8b): acts upstream of or within, IMP PMID:26665171
- rbpms2a (RNA binding protein, mRNA processing factor 2a): acts upstream of or within, IGI with ZFIN:ZDB-MRPHLNO-130820-7, ZFIN:ZDB-MRPHLNO-130820-8 PMID:23785151
- tmem106bb (transmembrane protein 106Bb): involved in, ISS

Further genes annotated to more specific terms (2):
ephb3a, ulk2

Identifier: GO:0048813
Parent terms: is a neuron projection morphogenesis; part of dendrite development; part of cell morphogenesis involved in neuron differentiation
Child terms with annotated genes: dendritic spine morphogenesis (1); dendrite arborization (1)
